Organism: Homo sapiens
Source: miEAA, miRWalk Organs mature

microRNAs (36):
- hsa-let-7a-5p
- hsa-let-7b-3p
- hsa-let-7b-5p
- hsa-miR-125b-5p
- hsa-miR-140-5p
- hsa-miR-141-3p
- hsa-miR-146a-5p
- hsa-miR-146b-5p
- hsa-miR-155-5p
- hsa-miR-15a-5p
- hsa-miR-15b-5p
- hsa-miR-16-5p
- hsa-miR-17-5p
- hsa-miR-183-5p
- hsa-miR-199a-3p
- hsa-miR-206
- hsa-miR-20a-5p
- hsa-miR-21-5p
- hsa-miR-22-3p
- hsa-miR-223-3p
- hsa-miR-23a-3p
- hsa-miR-23b-3p
- hsa-miR-24-3p
- hsa-miR-25-3p
- hsa-miR-29a-3p
- hsa-miR-29b-3p
- hsa-miR-29c-3p
- hsa-miR-31-3p
- hsa-miR-31-5p
- hsa-miR-335-5p
- hsa-miR-378a-3p
- hsa-miR-424-5p
- hsa-miR-433-3p
- hsa-miR-483-3p
- hsa-miR-505-3p
- hsa-miR-574-5p

microRNA set: Fibroblasts
